# abnormal monocyte morphology

Organism: Mus musculus
Source: Mouse Genome Informatics, Mammalian Phenotype annotations of single-gene genotypes

any structural anomaly of the large, phagocytic mononuclear leukocytes produced in the vertebrate bone marrow and released into the blood

Genes whose perturbation gives this phenotype (7):
- Ccr2 (C-C motif chemokine receptor 2): Ccr2<tm1Ifc>/Ccr2<tm1Ifc> PMID:17364026
- Spi1 (Spi-1 proto-oncogene): Spi1<tm1Sing>/Spi1<tm1Sing> PMID:8079170
- Csf3r (colony stimulating factor 3 receptor): Csf3r<tm1Link>/Csf3r<tm1Link> PMID:8934575
- Lgals3 (lectin, galactose binding, soluble 3): Lgals3<tm1Ftl>/Lgals3<tm1Ftl> PMID:10702423
- Ccl7 (C-C motif chemokine ligand 7): Ccl7<tm1Ifc>/Ccl7<tm1Ifc> PMID:17364026
- Ccl2 (C-C motif chemokine ligand 2): Ccl2<tm1Rol>/Ccl2<tm1Rol> PMID:9463410; Ccl2<tm1Rol>/Ccl2<tm1Rol> PMID:17364026
- Gfi1 (growth factor independent 1 transcription repressor): Gfi1<tm4Tmo>/Gfi1<tm4Tmo> PMID:16397623; Gfi1<tm3(Gfib1)Tmo>/Gfi1<tm3(Gfib1)Tmo> PMID:16397623

Further genes annotated to more specific terms (297):
Mims2, Clcn1, Gimap6, Lcn2, Chd7, Nlrp3, Susd6, Atf4, Zfp574, Cd19, Nrxn1, Pole4, Mtch2, Myd88, Coro1a, Stk26, Qpctl, Pdia6, Crabp1, Pdgfc, Ctsm, Ldlrad4, Tmem248, Lbr, Bach2,
Cd177, Mfap2, Bcl2l11, Cacna2d1, Mmp9, Gmds, Atn1, Fut4, Ifnar1, Cops7a, Tet2, Pld4, Duoxa2, Gt(ROSA)26Sor, Vcam1, Sun1, Gabarapl2, Lpin3, Katnal2, Gatad2b, B3gnt6, Ptpn6, Tmem127, Rubcn, Il2rg,
Adm2, C1ql3, Ociad1, Raf1, Dpp4, Rbm7, Stim1, Abcb4, Pdlim7, Pax5, Kmt2a, Tmem256, Lef1, Cd22, Nras, Mpz, Thbs1, Arhgef1, Sh3tc1, Spag11a, Cstb, Trappc9, Pkhd1l1, Son, Itgb2,
Wac, Lmbr1l, Cxcl1, Srpk3, Csf3, Bmp7, Apbb1ip, Rnf10, Zswim1, Fam3d, Capza1, Abcg1, Spink6, Dido1, Ly6a, Wipf1, Il4ra, Spta1, Il18bp, Asah1, Cabp1, Rag2, Septin2, Mir146, Hexb,
Eps8l2, Dip2c, Cxcr2, Herc1, Tmem268, Hhex, Irf8, Diaph1, Slc15a3, Ppp2r2b, Setx, Runx1, Nr4a1, Bcl6b, Foxp3, Txnl1, Sgpl1, Tmub1, Mir142, Sorbs1, Adgrf5, Unc13d, Cx3cl1, Lyn, Zfp36,
Clec4g, Ankrd46, Gpr101, Asxl1, Pi4ka, Atp5mk, Ifnb1, Bscl2, Hrg, Kcne1, Kcng3, Col17a1, Grp, Lmo2, Jak3, Rnaseh2a, Gpsm3, Cd74, Thop1, Cpxm1, Epg5, Snrnp200, Fes, Esr2, Ahnak,
Zc3h12d, Mmp11, Npm1, Bloc1s4, Ifng, Bmal1, Synj1, N4bp1, Rnf216, Csf1r, Id1, Amotl2, Plce1, Micu1, Prkdc, Rnf169, Iqcm, Fzd9, Twsg1, Slc35c1, Btrc, Morc3, Mefv, Tnip1, Mslnl,
Scarb2, Galnt3, Fzd1, Ccr3, Ryk, Trap1, Zbtb46, Scg5, Swsap1, Itgb3, Pik3cg, Gnmt, Pycr2, Hmox2, Clptm1, Pik3ap1, 1700016L21Rik, Slc13a3, Bbs5, Epas1, Pkn1, Rnf149, Agbl4, Fbxo36, Brpf1,
Trex1, Cog6, Plau, Smad3, Clic5, Sh3yl1, Nfkbia, Lepr, Jak2, Nlrc3, Cybb, Rft1, Kiss1r, Sox21, Arid4a, Mpo, Inpp5d, Rnase6, Hbs1l, Rps9, Serpinb2, Cxcr4, Ctsa, Arhgap15, Nexmif,
Clpp, Ciz1, Dph6, Cd209a, Cdh10, Senp1, Slc6a6, Tbk1, Trim31, Tusc2, Flt3l, Zfpm1, Arrdc4, Trem1, Itga4, Stau2, Irgc, Ankfy1, Cebpa, Cx3cr1, Itgal, Cnn2, Kcnk13, Ticam1, Sh3bp2,
Yipf6, Tnfrsf1a, Spns2, Gpr68, Rxfp2, Csf1, Morrbid, Tspan33, Tent5a, Rel, Psma8, Slc28a3, Nsg1, Skic8, Cdkn1a, Snrnp40, Sell, Icam1, Mir122, Prss27, Sh2b3, Lta, Usp22, Epx, Tcim,
Gnai2, Gsdmc, Stat1, Clec4e, Aire, Flt3, Fabp1, Mtor, Hycc1, Itgae, Arhgef16, Pik3c2a, Ppp2r5c, Tgfb1, Was, App, Glra2, Slfn2, Tifab, Elmod1, Fbxl19, Setd5

Identifier: MP:0002620
Parent terms: is a abnormal mononuclear phagocyte morphology
Child terms with annotated genes: abnormal monocyte differentiation (8); abnormal monocyte cell number (298)
